Organism: Gallus gallus
Source: Gene Ontology annotations
Aspect: biological process
Evidence codes: IEA electronic annotation

Genes annotated directly (1):
- FGF16 (fibroblast growth factor 16): involved in, IEA

GO term: positive regulation of endothelial cell chemotaxis to fibroblast growth factor
Any process that activates or increases the frequency, rate or extent of endothelial cell chemotaxis to fibroblast growth factor.
Identifier: GO:2000546
Parent terms: is a positive regulation of cell chemotaxis to fibroblast growth factor; is a regulation of endothelial cell chemotaxis to fibroblast growth factor; is a positive regulation of endothelial cell chemotaxis
Regulates: positively regulates endothelial cell chemotaxis to fibroblast growth factor
